Gekko japonicus: curated Gene Ontology annotations
Source: UniProt-GOA
Evidence codes: ISS sequence or structural similarity

U2-type catalytic step 2 spliceosome (cellular component, GO:0071007)
- syf2 (Pre-mRNA-splicing factor syf2): part of, ISS

cytoplasm (cellular component, GO:0005737)
- PRDX1 (Peroxiredoxin-1): located in, ISS

mitochondrial inner membrane (cellular component, GO:0005743)
- NDUFS4 (NADH dehydrogenase [ubiquinone] iron-sulfur protein 4, mitochondrial): located in, ISS

nucleus (cellular component, GO:0005634)
- syf2: located in, ISS

respiratory chain complex I (cellular component, GO:0045271)
- NDUFS4: part of, ISS

DNA geometric change (biological process, GO:0032392)
- HMGB1b (HMG box domain-containing protein): involved in, ISS

brain development (biological process, GO:0007420)
- NDUFS4: involved in, ISS

mRNA splicing, via spliceosome (biological process, GO:0000398)
- syf2: involved in, ISS

mitochondrial respiratory chain complex I assembly (biological process, GO:0032981)
- NDUFS4: involved in, ISS

negative regulation of apoptotic process (biological process, GO:0043066)
- Q5EI50 (Lactoylglutathione lyase): involved in, ISS

reactive oxygen species metabolic process (biological process, GO:0072593)
- NDUFS4: involved in, ISS

response to cAMP (biological process, GO:0051591)
- NDUFS4: involved in, ISS

DNA binding, bending (molecular function, GO:0008301)
- HMGB1b: enables, ISS

NADH dehydrogenase (ubiquinone) activity (molecular function, GO:0008137)
- NDUFS4: contributes to, ISS

bubble DNA binding (molecular function, GO:0000405)
- HMGB1b: enables, ISS

four-way junction DNA binding (molecular function, GO:0000400)
- HMGB1b: enables, ISS

lactoylglutathione lyase activity (molecular function, GO:0004462)
- Q5EI50: enables, ISS

non-sequence-specific DNA binding, bending (molecular function, GO:0044378)
- HMGB1b: enables, ISS

supercoiled DNA binding (molecular function, GO:0097100)
- HMGB1b: enables, ISS

thioredoxin-dependent peroxiredoxin activity (molecular function, GO:0140824)
- PRDX1: enables, ISS
